Organism: Homo sapiens
Source: ChEA3 tissue library, lung
Content: genes co-expressed with the factor in samples of this tissue

Co-expressed genes (300):
OR7E39P, PIAS1, RP11-416L21.1, RP5-1068B5.1, KCNH6, KCTD9P4, RPS24P8, OR7E43P, PFKFB1, RP11-758N13.3, CLDN22, SLC7A13, RPS24P6, PRMT8, RP11-234N17.1, TTBK2, SLC9B1, SCN3B, AC063976.7, STKLD1, SKP1P1, ZNF180, RP11-244F12.1, CYP17A1, BTBD18,
KCTD9P2, LDHBP1, RP3-393P12.1, EPHA10, GARIN2, DAPL1, RPL12P17, RP11-52B19.10, CFAP418, CDKL5, TERF1, RP13-383K5.4, BHMT, HSPBAP1, TSLIG2, RPL12P10, QTRT1, ZNF90P1, ZNF521, WDR5B, PPIL3, G6PC2, ZBTB8B, EXPH5, RP11-362F19.2,
PDCD7, SLC30A4, NPHS1, PGBD1, SFMBT1, SPATA1, CFAP299, PCDHB11, MTCO3P21, ARID4B, SNRPFP1, AIRE, ZNF766, CAPNS2, POLM, CHEK1, NDUFS6, TLCD5, RP1-283E3.4, SNX29P2, IFT22, ZIK1P1, TBX6, SPC25, SLC13A5,
EPM2AIP1, RP11-531F16.3, AP000275.65, ZNF470, RSPH3, APTX, GS1-309P15.4, TRIM68, CC2D1A, ZNF154, SLC36A2, NDUFB5, RPS25, RP11-346D6.4, TBC1D27P, ZNF747, ZNF665, LNPK, RP11-58E21.1, RP11-941H19.2, MED31, ZNF321P, USP47, UBAP1L, ZNF844,
ING1, CFAP97D1, ZNF641, ETFA, TMEM268, CTD-2124B8.2, RP11-486A14.1, MYOZ3, VSTM2A, CNPY4, ZNF169, TIAM2, CYP8B1, NCCRP1, TM2D3, ZNF613, HOATZ, ZBTB24, GRM6, FUT1, KIR3DX1, STAC2, PDE12, ZNF549, RPL31P2,
GPAM, NLRP11, RRN3P1, ATCAY, SENP7, NKTR, RP11-805L22.2, SLC24A5, GPR155, ZNF615, RBSN, GABPB2, RNF125, ACAD8, SPSB4, CYBC1, BNIPL, CNKSR3, ALG1L9P, AC156455.2, CEP43, ARHGAP42P5, ZNF594, ZNF28, TMEM220,
PCSK7, DMC1, MASP2, PARD6G, FBXO24, SLFN12L, SRGAP3, ZNF2, RP11-3D23.1, MED15, RPS6KL1, FCRL2, ANKAR, ISLR2, AC129778.2, RP11-231P20.2, RP11-274B21.2, MCOLN2, DHODH, RP11-583F2.1, SULT2A1, ZNF713, TPTE2P2, ADCY2, ZNF708,
TRPM3, TTLL2, ZNF16, NNT, GPR12, TAF8, ZNF233, MGC2752, KCTD18, SEPTIN9, KLF17, ZNF576, PRDM15, ZNF568, DRC8, ZNF764, XKR5, ZFP82, ZNF639, ART3, CHST12, ZNF585B, RPL21P135, PSPN, FCF1P2,
ZNF793, NSUN4, TSEN15, TAT, CACNG3, DGKB, MAB21L3, CCDC163, AKNAD1, SDR42E1, GPALPP1, ZNF814, AC016712.1, RINL, ZNF430, NKAPP1, SLC12A3, CALN1, SNAPC5, RP3-393E18.1, LRRC57, MED28, WNT9B, ANKRD30BP2, ETF1P2,
PDE3B, FBXO43, AC008565.1, A1BG, RP11-248J23.5, UBE2K, ZNF677, ZNF383, RPL10P3, RASA4, CRYZL1, CA5B, CFAP92, CYB561A3, CPT1C, GYG2P1, FLG2, MCF2L2, ABCA17P, FN3K, ZNF543, ZNF527, MCPH1, RAD9B, CTB-50L17.14,
KLRD1, ADAMTS7P4, MTRFR, ZNF85, EFCAB11, PPP5D1P, CXorf38, RAD1, TNFRSF9, OPRD1, IKZF3, SERPINB9, LETM2, SLC28A2, HELB, MSS51, C2orf81, TMEM191C, ZNF566, LPO, GPX6, ZNF10, GPR63, ABRAXAS1, ZNF785,
ZNF19, LA16C-431H6.6, AMZ1, CEACAM22P, AGO3, PPP2R2B, SLC17A7, PSMD9, C6orf141, LYRM7, UNC13C, ZNF516, ITK, ZMYM5, PCDH11X, ZNF714, CUBN, NOTO, GSTM1, ZNF529, RP11-308D16.2, WDR97, PINLYP, CCDC27, TMEM170A

Transcription factor: ZNF548 (zinc finger protein 548)
